MOB1A
Homo sapiens, miEAA, NPInter precursor

microRNAs (3):
- hsa-mir-148a
- hsa-mir-148b
- hsa-mir-24-1
